Organism: Homo sapiens
Source: Enrichr library Rare Diseases GeneRIF Gene Lists
Set type: genes associated with a disease
Resource: https://www.ncbi.nlm.nih.gov/gene/about-generif

Genes (337):
IL4 ABCC2 ABCB1 TFPI HACD1 PSD2 BRCA2 MECP2 AKT1 HLA-DQA1 PHB1 PCDH15 NLRP7 ECM1 LRP6 ACKR3 GABRG3 PKD1 HMOX1 MACROD2 TSPAN8 CFH XRCC1 COG2 IDH1
GSTP1 GABRB3 NQO1 TSPO FCGR2C PPM1D TRPA1 CD2AP ITGA6 DICER1 NAF1 DEFA4 DDC UBQLN1 COMT ABI3 CYP1A1 CKB CCND1 GAPDH BRCA1 PTCHD1 MTNR1A APEX1 SPR
AR TNFRSF1B GTSF1 PCCB USP6NL ERAP1 MC3R PTPN22 CYP3A4 SYCP1 POLG TYK2 STAT4 AFP ASTN2 MC4R CDH23 HIF1A PACSIN2 PIK3CA DEFA3 HBB MBD6 TET2 MS4A6E
SYNGAP1 ZNF365 NCSTN GCHFR UGT1A6 YWHAZ CACNB2 CYP17A1 INS MTHFR HSD17B1 PRKN UGT1A3 MIR212 MSH6 MSH2 CHI3L1 SORL1 CDH10 LPL SLC25A12 PARP1 ADIPOQ EPHA1 IL1B
SLC35A2 IL12B KDR ENTPD2 PIAS3 ABCG2 PPARA IFNG PCDH11X GLRA1 AGT TPH2 G6PD UBE3A NKX3-1 CD40LG PRSS1 MITF SRD5A2 ABCC8 MIR18A CDK1 EDN1 GLI2 TAF1C
ALDH1A2 MGST1 NEK8 CFB MST1 DSG1 NKX2-3 ESR2 CD247 UGT1A7 PAH SLCO1A2 JCAD PRNP ZEB1 GHRL HOXA9 ERCC1 GABRA2 ATG16L1 IL2RA HMGA2 LRP1 CABCOCO1 LIG4
CYP1A2 GABRG1 GABRA4 SORCS1 GLDC ESR1 PACRG GABRA1 GAPDHS UGT1A CD33 FGF5 FCRLA TAS2R1 APP RAB3GAP1 SMARCA2 YAP1 TLR9 TREM2 EPHX1 IFNGR1 LEP NT5C3A CDKN2A
NIPBL MTHFD1L PDLIM5 ABCG8 PLCG2 CYP19A1 GABRA5 RELN GABRB1 SETDB1 IL4R DRD2 ABCA7 QDPR TH PIK3R1 SLC11A1 COL2A1 HTR2A THADA NPY IRF1 ADRB2 LRRTM3 CYP3A5
ADRB3 CYP1B1 SOD2 KIT TLR4 LIG1 A2M TLR1 SLC6A4 UBE2I ERRFI1 GAD1 SIRT1 NEO1 C9orf72 CDH9 MBD5 PRSS2 IL13 CDH1 ABCA4 SH2B3 WWTR1 UGT1A1 CD70
CCN2 CCR8 EGFR ADAMTS7 RGMB BLVRA CLDN2 LEPR GSTO1 TTLL1 TOP1 PLCD3 GPT UCP1 MLH1 TRAF1 POU6F2 DDX53 AMMECR1 IL23R TDP1 TBX5 PTPN2 CTAGE1 MCAT
HLA-DQB1 PZP GCH1 FN1 CLEC4A ACE PCBD1 TNF RUFY1 P2RY12 SLC7A5 SEMA5A AANAT GABRR1 IGF2-AS NFIC CXCR4 CXCL12 PPARG ITGB3 ST8SIA2 MGMT PDCD4 MTNR1B CELSR3
HLA-DPB1 IGF2 NOD2 HLA-DRB1 MIR21 HBEGF TLR2 PLCE1 PFDN1 TPBG SLCO1B1 HRH2 BRAF TLR6 VEGFA FGB KRAS ECHDC3 VDR RTEL1 CYP11B2 MS4A4A HTR3A ADAM17 VWA8
CCNA2 IRGM ZNF652 DLGAP2 RIN3 BTBD2 PLD5 VWF LDLR TCIRG1 KCNJ11 BAMBI COL27A1 BIK HRH1 NOS2 CELF1 CCL2 CFTR EFNB2 NF2 CTNNA3 HDC IL10 SLCO1B7
SHANK2 PTS FABP2 PZP2P CYP2C8 VLDLR ABCA1 WWC1 ZCWPW1 APOE IL1A HDAC2

Set: Congenital nonhemolytic jaundice
